XE991
Homo sapiens, Probes & Drugs

Targets (10):
- CYP2C9 (cytochrome P450 family 2 subfamily C member 9): biochemical pActivity 4.7
- CYP1A2 (cytochrome P450 family 1 subfamily A member 2): biochemical pActivity 4.4
- CYP3A4 (cytochrome P450 family 3 subfamily A member 4): biochemical pActivity 6.3
- ALOX15 (arachidonate 15-lipoxygenase): biochemical pActivity 5.7
- KCNQ2 (potassium voltage-gated channel subfamily Q member 2): inhibitor; biochemical pActivity 6.15; cellular pActivity 7.26
- KCNQ5 (potassium voltage-gated channel subfamily Q member 5): inhibitor; biochemical pActivity 4.2
- KCNQ4 (potassium voltage-gated channel subfamily Q member 4): inhibitor; biochemical pActivity 5.3
- TSHR (thyroid stimulating hormone receptor): biochemical pActivity 5.5
- LEF: biochemical pActivity 4.9
- KCNQ1 (potassium voltage-gated channel subfamily Q member 1): inhibitor; biochemical pActivity 6.1
